Compound: MS049
Species: Homo sapiens
Database: Probes & Drugs

Targets (6):
- SIGMAR1 (sigma receptor chaperone 1): biochemical pActivity 7.27
- CARM1 (coactivator associated arginine methyltransferase 1): inhibitor; biochemical pActivity 7.24; cellular pActivity 6.66
- TMEM97 (transmembrane protein 97): biochemical pActivity 6.24
- PRMT6 (protein arginine methyltransferase 6): inhibitor; biochemical pActivity 7.22; cellular pActivity 6.01
- PRMT8 (protein arginine methyltransferase 8): inhibitor; biochemical pActivity 5.8
- HRH3 (histamine receptor H3): biochemical pActivity 7.06; cellular pActivity 7.06
